Organism: Canis lupus familiaris
Source: Gene Ontology annotations
Aspect: cellular component
Evidence codes: IBA biological aspect of ancestor; IEA electronic annotation

Genes annotated directly (1):
- ARC (activity regulated cytoskeleton associated protein): is active in, IBA; IEA

GO term: virus-like capsid
A protein coat that surrounds nucleic acid to form a structure similar to a virus capsid. Virus-like capsids are non-infectious and are encoded by endogenous (non-viral) genes. Fly and tetrapod Arc (ancestrally-related to retrotransposon Gag) are examples of proteins that can self-assemble into capsid-like structures which encapsulate Arc mRNA and mediate the intercellular transmission of RNA.
Identifier: GO:0170047
Parent terms: is a cellular anatomical structure
